Gene list: regulation of polysaccharide metabolic process
Species: Homo sapiens
Database: Harmonizome dataset GO Biological Process Annotations 2015
Description: Any process that modulates the frequency, rate or extent of the chemical reactions and pathways involving polysaccharides. (Gene Ontology, GO_0032881)
Link: http://amigo.geneontology.org/amigo/term/GO:0032881
Set type: biological process

Genes (41):
PPP1CA, INS, ADRA1B, PDGFB, PPP1R3F, POMC, SORBS1, AP2A1, GSK3A, MTOR, AKT2, KHK, C1QTNF2, AKT1, PHLDA2, TGFB1, EGF, IRS2, ENPP1, GCK, CLTC, DYRK2, IGF2, EPM2AIP1, GRB10,
PHKG2, GFPT1, IRS1, GCGR, GSK3B, PPP1R3B, PPP1R3D, INSR, PPP1R3G, PASK, PPP1CB, INPP5K, SELENOS, NFKB1, IGF1, PTH
